Organism: Homo sapiens
Source: ChEA3 tissue library, liver
Content: genes co-expressed with the factor in samples of this tissue

Co-expressed genes (300):
ARHGAP9, CCL3, TOMM20P2, KLRB1, CD160, IL2RB, AOAH, KLRF1, TRBC1, NLRC3, COLQ, PTGDR, FOS, ALOX5AP, LCK, DUSP1, PRKCH, TRGV9, ACAP1, TRBJ1-5, GZMK, KLRK1, CXCR6, FCMR, RP4-742C19.12,
CD3E, RGS1, PTPN22, SASH3, PYHIN1, DENND2D, IL16, PTPRC, LAT2, FTH1P22, DUSP2, MYBL1, SLAMF6, KLRC1, RP11-23J18.1, MATK, TIGIT, LAX1, CD69, TMIGD2, PVRIG, CD244, CTD-2320J21.1, TRBJ1-1, CD96,
TRBJ1-3, RP11-1094M14.7, PSTPIP1, IFNL1, CCL4, RASSF5, GIMAP6, TRBJ1-4, IKZF3, RP11-277P12.6, FASLG, STK17A, FYN, PTPRCAP, GZMOP, RP11-167N4.4, TRGV10, STAT4, TRGV7, NCR1, SYTL3, TRBJ1-2, PTGER4, YPEL1, TRBJ2-3,
TRDJ1, SAMD3, TRBJ1-6, SH2D1B, TRGJP2, RASAL3, PIK3CD, KLRD1, TXK, PARP8, RP4-738P11.4, TOX, SLC4A10, RP11-452K12.6, TRGV8, TRGJP1, APOBEC3G, TRBJ2-4, XCL1, BTG1, GIMAP1-GIMAP5, TRAF3IP3, CD247, TRBJ2-2P, CYRIB,
GZMA, CMC1, SIGLEC17P, IGHV1OR15-1, RP11-294C11.4, SLAMF7, CTC-550B14.10, PITPNC1, CDK5R1, LPXN, PTPN4, TAGAP, CYTIP, RP11-705C15.2, AC004824.1, AC004824.2, TRDC, TRGC2, RP11-848P1.7, ARHGAP45, IL12RB2, RHOH, BTBD6P1, LY9, GPR171,
IL23R, RASGRP1, TRAJ48, KRT73, TRGC1, KLRC3, BCORP1, SIGLEC7, ADGRE5, FGD3, SH2D1A, LCP1, H3-3B, CD2, RAC2, FSD1, TRDJ4, GPR68, TRBVA, PWWP2AP1, SIPA1, RPL38P4, RCBTB2, RP11-1252D15.1, RPL29P29,
CXCR4, SEPTIN1, RP11-95M15.2, AC013264.1, RASA2, NCR3, TMC8, DEF6, MYLIP, TBC1D10C, RASSF1, ITK, JAKMIP1, INPP4A, IPCEF1, RP11-402J7.2, KLRG1, HMGB3P32, KLRC2, BET1P1, XCL2, GIMAP7, IFNG, TRBVB, KIR2DL4,
UBASH3A, TNFSF8, APBA2, USP28, RPL21P38, CD53, CARMIL2, TMEM247, TRBJ2-1, INPP5D, ZFP36L2, FCRL6, SRSF7, SLFN12L, RUNX2, ITGAL, NFKBIA, ARHGAP30, PIK3IP1, STK10, KIR3DP1, RCSD1, PPP1R15A, CD7, TSC22D3,
P2RX5, GIMAP1, ETS1, ZDHHC20P1, HNRNPA1P70, TRBC2, IKZF1, TRAJ49, RP11-182I10.2, IL2RG, CCDC69, CARD17P, CARD11, TBCC, TRBJ2-2, CST7, RP11-548K12.5, WBP1LP1, HSH2D, CCND3, TRAJ43, JAK1, CD300A, PLCL2, ARHGEF3,
FGR, TRGJP, IRF8, ARAP2, DDX5, GPR174, SRSF5, WDSUB1, SLA, PIK3R5, GNGT2, SYK, DENND1C, CORO1A, RUNX3, SIRPG, PTGER2, ZFP36, RP11-282M24.1, CD38, TMSB10P1, KLRC4-KLRK1, NKG7, IL27RA, HCST,
TCIRG1, PARVG, RP11-1094M14.8, TRBJ2-7, TRAT1, GFI1, SH2D2A, YWHAQP6, CLEC2B, SACM1L, ARID5A, RP11-686D22.10, ITGB2, PDE7A, STK17B, GNG2, RP11-493E3.2, CLDND1, TRDJ2, TYROBP, LINGO3, SYNRG, FCRL3, ANXA2R, PPP1R16B,
RP11-46H11.2, SCML4, AC079199.2, GPR65, TRBJ2-5, S1PR5, ABI3, TRAJ47, PEBP1P3, IER2, RPL36P20, PLEKHF1, SKAP1, BIN2P2, E2F3P1, GZMM, KRTAP16-1, SEPTIN2P1, GBP5, DOK2, NSMCE3, KLRC4, PRKCQ, JUNB, LSP1

Transcription factor: EOMES (eomesodermin)
